Organism: Danio rerio
Source: Gene Ontology annotations
Aspect: cellular component
Evidence codes: IBA biological aspect of ancestor

Genes annotated directly (2):
- col5a2a: part of, IBA
- col5a2b: part of, IBA

GO term: collagen type V trimer
A collagen heterotrimer containing type V alpha chains; [alpha1(V)]2alpha2(V) and alpha1(V)alpha2(V)alpha3(V) trimers have been observed; type V collagen triple helices associate to form fibrils.
Identifier: GO:0005588
Parent terms: is a fibrillar collagen trimer
